Disease: mitochondrial DNA depletion syndrome 15
Species: Drosophila melanogaster
Database: Alliance of Genome Resources disease annotations
Description: A mitochondrial DNA depletion syndrome that is characterized by severe intrauterine growth restriction, neonatal-onset hypoglycemia and liver dysfunction, mitochondrial DNA depletion in liver and skeletal muscle, and abnormal mitochondrial morphology observed in skeletal muscle and has material basis in homozygous mutation in the TFAM gene on chromosome 10q21.
Identifier: DOID:0080337
Synonyms: mitochondrial DNA depletion syndrome 15 (hepatocerebral type); MTDPS15; TFAM-related condition
Parent terms: is a autosomal recessive disease; is a mitochondrial DNA depletion syndrome; is a hepatic encephalopathy; is a mitochondrial myopathy
Evidence codes: IEA electronic annotation

Associated genes (1):
- TFAM (mitochondrial transcription factor A): implicated, CEA (P{UAS-TFAM.C}unspecified) PMID:30059502; CEA (P{NIG.4217R}unspecified) PMID:30059502; CEA (PBac{PB}TFAM<c01716>|P{NIG.4217R}unspecified) PMID:30059502; 3 more | implicated via orthology, IEA based on TFAM (Hsa)
